Organism: Rattus norvegicus
Source: miEAA, GO Annotations indirect mature

microRNAs (13):
rno-miR-15b-5p, rno-miR-18a-5p, rno-miR-181a-5p, rno-miR-29c-3p, rno-miR-7a-5p, rno-miR-34a-5p, rno-let-7a-5p, rno-miR-30c-5p, rno-miR-30a-5p, rno-miR-29a-3p, rno-miR-133a-3p, rno-miR-30b-5p, rno-miR-7b

microRNA set: cellular response to UV (GO:0034644)
